GO term: N-acetyl-beta-glucosaminyl-derivative 4-beta-N-acetylgalactosaminyltransferase activity
Species: Homo sapiens
Database: Gene Ontology annotations
Description: Catalysis of the reaction: an N-acetyl-beta-D-glucosaminyl derivative + UDP-N-acetyl-alpha-D-galactosamine = an N-acetyl-beta-D-galactosaminyl-(1->4)-N-acetyl-beta-D-glucosaminyl derivative + UDP + H+.
Identifier: GO:0033842
Synonyms: N-acetyl-beta-glucosaminyl-glycoprotein 4-beta-N-acetylgalactosaminyltransferase activity
Parent terms: is a acetylgalactosaminyltransferase activity
Aspect: molecular function
Evidence codes: IEA electronic annotation

Genes annotated directly (2):
- B4GALNT3 (beta-1,4-N-acetyl-galactosaminyltransferase 3): enables, IEA
- B4GALNT4 (beta-1,4-N-acetyl-galactosaminyltransferase 4): enables, IEA
